Flnb
Mus musculus, miEAA, miRTarBase mature

microRNAs (12):
mmu-miR-124-3p, mmu-miR-141-3p, mmu-miR-17-5p, mmu-miR-181a-5p, mmu-miR-194-5p, mmu-miR-200a-3p, mmu-miR-425-5p, mmu-miR-466d-5p, mmu-miR-466i-5p, mmu-miR-466k, mmu-miR-466l-5p, mmu-miR-9-5p
